Relations of Homo sapiens GABRA2 in curated interaction databases, through Pathway Commons

GABRA2 interacts with A1BG (BIND) [PMID 16141075]; EGFR (IntAct/BioGRID) [PMID 35384245]; GABRA1 (HPRD) [PMID 8175718, 10449790]; GABRA3 (HPRD) [PMID 8175718]; GABRA4 (HPRD) [PMID 8175718]; GABRA6 (HPRD) [PMID 8175718]; GABRB1 (HPRD) [PMID 10449790]; GABRB2 (HPRD) [PMID 8175718, 10449790]; GABRB3 (HPRD) [PMID 8175718]; GABRG1 (HPRD) [PMID 10449790]; GABRG2 (BioGRID/HPRD) [PMID 10449790, 31080408]; GABRG3 (HPRD) [PMID 8175718]; GABRQ (HPRD) [PMID 10449790]; MDM2 (IntAct) [PMID 20195357]; PDE4DIP (IntAct) [PMID 21569246]; UBQLN1 (BioGRID) [PMID 11528422].
GABRA2 is in a complex with GABRB3 (IntAct) [PMID 14681455, 18790874]; GABRG2 (IntAct) [PMID 14681455, 18790874].